Organism: Homo sapiens
Source: Enrichr library ARCHS4 Kinases Coexp
Set type: genes whose expression correlates most with the named gene across public RNA-seq samples
Resource: http://amp.pharm.mssm.edu/archs4

Genes (299):
XPO6, KCNE3, TNFSF10, RHOG, FMNL1, CYBB, IRF9, C5AR1, HCG27, ADAM8, FGD3, CSF3R, MNDA, VNN2, SELPLG, IL1R2, HELZ2, LITAF, ARHGAP27, CD53, CYTH4, PARP14, ATG16L2, EFHD2, CYTH1,
SHKBP1, HRH2, SP100, VSIR, RGS14, TLR8, MYD88, SELL, RASGRP2, TBXAS1, TLR4, RGS19, MAP3K3, SIGLEC9, AQP9, CCDC88B, ARHGAP45, PPP1R18, ABTB1, SIGLEC5, TYMP, CCR1, BTN3A1, C11orf21, HPSE,
APOL6, NCF2, ARHGAP25, TLR2, RNF149, BTN3A3, CARD8, GCA, TAP2, PLCB2, WAS, TYROBP, ADGRG3, CHST15, SLC46A2, CCR3, STX11, FYB1, CLEC12B, TRIM22, B2M, AKNA, CEACAM4, CEACAM3, RHBDF2,
ALOX5, ARHGAP4, JAK3, TCIRG1, TLR6, IL10RA, PRKCD, MPEG1, BCL6, CASP8, PPM1M, PILRA, LRRK2, APBB1IP, LILRA6, GPSM3, CFP, ADGRE3, MX2, PARVG, GLIPR2, IRF2, TAP1, CDC42SE1, FGL2,
GMIP, SPI1, CD300A, FCGR3B, RASSF2, FAM157A, HLA-A, CD300LB, EVI2B, NLRC5, SLC12A9, UNC13D, SP110, DDX60L, FPR1, PRKD2, MXD1, SNX20, CFLAR, TAGAP, DEF6, MYO1F, IFITM2, DENND3, NCKAP1L,
NAGK, TLR1, NCF1C, ITGB2, CXCR2, ITM2B, PARP9, ADGRE1, VASP, ZBP1, NCF4, RASGRP4, NCF1, GRK2, NOD2, RAC2, FFAR2, HK3, DTX3L, SSH2, TNFRSF1B, R3HDM4, ARAP1, WIPF1, CORO1A,
DYSF, TRIM38, IRAK3, IL17RA, LRRC25, VAV1, STXBP2, TRANK1, SAP25, PARP12, HCAR2, CLEC4D, SIGLEC14, NIBAN1, RASSF5, LILRB2, ADGRE2, S100A9, HCK, SBNO2, LGALS9, COTL1, CXCR1, LRCH4, SIRPB1,
P2RY13, OR52K3P, PREX1, NADK, PSD4, LILRA2, FGR, PIK3R5, PIK3CD, STAT6, DOCK8, TXNIP, SEMA4D, C19orf38, IL6R, LST1, FCN1, PLXNC1, CYBA, TNFAIP2, SIPA1, JAML, NLRC4, LCP2, PTAFR,
THEMIS2, NLRP12, HLA-C, GIMAP8, CYP4F3, TRIM25, CASP1, GLT1D1, SLC11A1, PLBD1, PROK2, DPEP2, IRF7, IRF1, TREM1, ARHGAP30, RIPOR2, S100A8, CASP4, ITGAX, AOAH, LSP1, RPS6KA1, CLEC12A, GSDMD,
ARHGDIB, ZDHHC18, AP5B1, S1PR4, DOCK2, FCGR1BP, LILRA1, GBP2, FLI1, FGD2, OSCAR, RNF166, AC018755.18, LYN, PSTPIP1, HLA-B, CLEC7A, SLC12A6, ICAM3, HLA-E, FCGR3A, FCGR1A, ARHGAP9, MOB3A, SECTM1,
SIGLEC10, RGL4, PRAM1, ANKRD13D, MMP25, ARRB2, FPR2, OAS1, SIRPB2, CPPED1, NBEAL2, TMEM71, MCL1, LAPTM5, ADCY7, SH3BP2, FRAT1, ITGAM, TBC1D10C, MSRB1, TMEM154, PARP10, CTSS, LILRA5, NCF1B,
SMAP2, HCLS1, LCP1, PTPRJ, BST1, IGSF6, PTPN6, CLEC4E, NFAM1, LILRB3, RP11-34P13.15, TNFRSF10C, ARHGEF1, GIMAP1, PADI4, IL16, CYBC1, ADGRE5, FRAT2, STK10, APOBEC3A, PTPRC, CSF2RB, DOK3

Gene set: MLKL human kinase ARCHS4 coexpression
